# HeadandNeck_Martens06_209genes

Organism: Homo sapiens
Source: GeneSigDB
Tissue: Head and Neck Cancer
Study organism: Human
Platform: affy_U133A
Source paper: PMID 16440291, SuppTable11

Supplementary Table 1. Identification of 209 (FC > 2.0) enes that were overexpressed in lymph nodes

Genes (208):
A2M ABCA1 ACKR1 ACTA2 ADARB1 ADGRA2 ADGRF5 ADGRL4 ADH1B AKAP12 AMIGO2 AOC3 APLNR APOE AQP1 ARHGAP29 AXL BCL11B BCL2 C1QA C1QB C4B C7 CALD1 CAV1
CCL15 CCL19 CCL21 CCR2 CCR7 CD14 CD163 CD209 CD302 CD36 CD3E CD93 CDH11 CDH5 CEMIP CETP CFP CHRDL1 CLDN5 CLEC10A CLEC4M COCH COL4A1 COL4A2 COL6A3
CPVL CRIM1 CSGALNACT1 CST3 CTSC CXCL12 CXCL2 CXCL5 CYP1B1 DAB2 DLC1 DPT EDNRB ENG EPAS1 EPS8 ERG ETS2 F13A1 F8 FABP4 FAM13A FCER1G FCGRT FERMT2
FLRT2 FLT3LG FXYD6 GATA3 GATA6 GHR GIMAP4 GIMAP6 GNG11 GNS GP1BA GPR171 GPRASP1 GPRC5B GUCY1B1 H3-3B HOXC6 HSD17B11 ICAM2 ID2 IGF1 IGFBP3 IGFBP4 IGFBP5 IGFBP7
IL11RA IL33 IL6ST IL7R IQGAP2 ITK KANK2 KCTD12 KLF11 KLF2 LAMA4 LAMC1 LAMP3 LAT LCP2 LDB2 LEF1 LEPR LGMN LHFPL6 LIPA LMOD1 LPL LRRN3 LYVE1
MAN1C1 MAP1B MARCO MATN2 MCAM MEOX1 MEOX2 MGP MIDEAS MRC1 MS4A4A MS4A6A MYL9 MYLK NELL2 NFIB NID1 NPY1R NR2F1 NR2F2 NRN1 NRP1 NTS P2RY13 P2RY14
PDE2A PDGFC PECAM1 PLA1A PLAAT3 PLSCR4 PLTP PLVAP PMP22 PRKAR2B PRKCA PROS1 PTGER4 PTPRE RASA4 RGCC RGL1 RGS5 RHOB RNASE1 SDC3 SELENBP1 SELENOP SELPLG SERPING1
SGCE SIGLEC1 SOCS2 SPARCL1 STAB1 STAB2 STAT4 STOM SVEP1 TAGLN TFPI TFPI2 TGFBI TGFBR2 TGFBR3 THBD TIE1 TIMP3 TMEM47 TNFRSF25 TNFSF11 TNS1 TPM1 TSPAN4 TSPAN7
TXNIP TYROBP VWF ZBTB16 ZCCHC24 ZFP36L2 ZFPM2 ZNF423
